# congenital dyserythropoietic anemia type Ia

Organism: Xenopus laevis
Source: Alliance of Genome Resources disease annotations
Evidence codes: IEA electronic annotation

A congenital dyserythropoietic anemia type I that has material basis in homozygous or compound heterozygous mutation in the CDAN1 gene on chromosome 15q15.2.

Associated genes (1):
- cdan1.L (codanin 1 L homeolog): implicated via orthology, IEA based on CDAN1 (Hsa)

Identifier: DOID:0111398
Synonyms: ANEMIA, CONGENITAL DYSERYTHROPOIETIC, TYPE 1A; CDA Ia; CDAN1A; CDAN1-RELATED CONDITION; CDA type Ia
Parent terms: is a autosomal recessive disease; is a congenital dyserythropoietic anemia type I
